Organism: Homo sapiens
Source: Enrichr library Rummagene transcription factors
Set type: gene sets mined from supplementary tables of open-access papers
Resource: https://rummagene.com/

Genes (60):
BST1, C1QA, C2, C8B, CAMP, CCL18, CCL2, CCL3, CCL3L1, CCL3L3, CCL4, CCL4L1, CCL4L2, CCL5, CCR2, CD163, CD40, CFD, CR1, CR1L, CXCL10, CXCL11, CXCR2, EBI3, FCGR2A,
FCGR2B, FCGR2C, FN1, GBP1, GBP2, GBP3, ICOS, IL1B, IL1RN, IRAK2, LILRA1, LILRA2, LILRA3, LILRA4, LILRA5, LILRA6, LILRB1, LILRB2, LILRB5, MARCO, MME, MRC1, MSR1, NFKB1, NFKBIA,
PECAM1, PPARG, SELL, SLAMF7, SMAD3, SRC, TNFAIP3, TNFRSF4, TNFRSF9, TRAF1

Set: PMC6491485-41467 2019 9913 MOESM4 ESM.xlsx-DEGs Fig 3D E-Comparison SS-BAL DC2 3 Vs LPS-BAL DC2 3 IRF6
Study: PMC6491485
